# neurotrophin receptor binding

Organism: Rattus norvegicus
Source: Gene Ontology annotations
Aspect: molecular function
Evidence codes: IEA electronic annotation

Binding to a neurotrophin receptor.

Genes annotated directly (1):
- Ntf3 (neurotrophin 3): enables, IEA

Further genes annotated to more specific terms (13):
Bdnf, Bex3, Efna5, Fgf5, Frs2, Grb2, Ngfr, Nradd, Ntrk1, Pik3r1, Plcg1, Shc1, Zfp110

Identifier: GO:0005165
Parent terms: is a cytokine receptor binding
Child terms with annotated genes: nerve growth factor receptor binding (2); neurotrophin p75 receptor binding (3); neurotrophin TRK receptor binding (8)
